Organism: Homo sapiens
Source: DisGeNET, all sources
Class: Mental or Behavioral Dysfunction

Score 0.1 to 0.3 (67):
NIPBL, RERE, ATRX, CLCN4, CTNNB1, DHCR7, FLII, FMR1, GABRD, GAMT, GJB2, GLS, GNAO1, GRIN1, GRIN2B, HPRT1, KCNA1, MAOA, MECP2, NDP, NEUROD2, NTRK1, OCRL, PAH, RPL10,
RPS6KA3, SCN2A, SKI, SMARCC2, SOX5, CDKL5, STXBP1, SYT1, TCF4, TKT, ALDH5A1, NAA10, KCNAB2, CASK, DCHS1, AP1S2, PIGQ, NRXN1, GABBR2, DEAF1, RAI1, SCN11A, PNKP, IQSEC2, POGZ,
VPS13A, RTTN, CNTNAP2, ABCA12, RLIM, PIGP, PRMT7, BCOR, ELP2, MBD5, KIF15, PRDM16, FAT4, SLC25A22, TRIM8, SIK1, ARX

Score below 0.1, mostly text-mined (24):
- APOA1 (apolipoprotein A1)
- APOA4 (apolipoprotein A4)
- BDNF (brain derived neurotrophic factor)
- BRCA2 (BRCA2 DNA repair associated)
- ACE (angiotensin I converting enzyme)
- FANCD2 (FA complementation group D2)
- GAD2 (glutamate decarboxylase 2)
- KRT7 (keratin 7)
- LPA (lipoprotein(a))
- PAK3 (p21 (RAC1) activated kinase 3)
- PITX3 (paired like homeodomain 3)
- POMC (proopiomelanocortin)
- PSEN1 (presenilin 1)
- PSG5 (pregnancy specific beta-1-glycoprotein 5)
- SIM2 (SIM bHLH transcription factor 2)
- SLC6A4 (solute carrier family 6 member 4)
- TAL1 (TAL bHLH transcription factor 1, erythroid differentiation factor)
- TPH1 (tryptophan hydroxylase 1)
- BAG3 (BAG cochaperone 3)
- TMC6 (transmembrane channel like 6)
- SCLY (selenocysteine lyase)
- AKR1B10 (aldo-keto reductase family 1 member B10)
- TPH2 (tryptophan hydroxylase 2)
- LOC110806262

Disease: Self-Injurious Behavior
UMLS: C0085271
